# mediator complex

Organism: Schizosaccharomyces pombe
Source: Gene Ontology annotations
Aspect: cellular component
Evidence codes: EXP inferred from experiment; IBA biological aspect of ancestor; IDA direct assay; IEA electronic annotation; IPI physical interaction; ISO sequence orthology

A protein complex that interacts with the carboxy-terminal domain of the largest subunit of RNA polymerase II and plays an active role in transducing the signal from a transcription factor to the transcriptional machinery. The mediator complex is required for activation of transcription of most protein-coding genes, but can also act as a transcriptional corepressor. The Saccharomyces complex contains several identifiable subcomplexes: a head domain comprising Srb2, -4, and -5, Med6, -8, and -11, and Rox3 proteins; a middle domain comprising Med1, -4, and -7, Nut1 and -2, Cse2, Rgr1, Soh1, and Srb7 proteins; a tail consisting of Gal11p, Med2p, Pgd1p, and Sin4p; and a regulatory subcomplex comprising Ssn2, -3, and -8, and Srb8 proteins. Metazoan mediator complexes have similar modular structures and include homologs of yeast Srb and Med proteins.

Genes annotated directly (22):
- med1 (mediator complex subunit Med1): part of, IDA PMID:10625684; IEA
- med10 (mediator complex subunit Med10): part of, IDA PMID:11572939; IDA PMID:28467824; IEA
- med11 (mediator complex subunit Med11): part of, IDA PMID:28467824; IEA; IBA
- med13 (mediator complex subunit Med13): part of, IPI with srb8 PMID:12738880; IEA; IBA
- med14 (mediator complex subunit Med14): part of, IDA PMID:11572939; IDA PMID:28467824; IEA; IBA
- med15 (mediator complex subunit Med15): part of, IEA; ISO
- med18 (mediator complex subunit Med18): part of, IDA PMID:10625684; EXP PMID:18381891; IDA PMID:28467824; IEA; 1 more
- med20 (mediator complex subunit Med20): part of, IDA PMID:18310102; IDA PMID:28467824; IEA
- med31 (mediator complex subunit Med31): part of, IDA PMID:15356001; IDA PMID:28467824; IEA; IBA
- med6 (mediator complex subunit Med6): part of, IDA PMID:10625684; IDA PMID:28467824; IEA; IBA
- med7 (mediator complex subunit Med7): part of, IDA PMID:10625684; IDA PMID:28467824; IEA; IBA
- med8 (RNA polymerase II mediator complex subunit Med8): part of, IDA PMID:10625684; IDA PMID:11572939; EXP PMID:18381891; IDA PMID:28467824; 2 more
- med9 (protein Med9): part of, IDA PMID:28467824
- pmc3 (mediator complex subunit Med27): part of, IDA PMID:10625684; IEA
- pmc4 (mediator complex subunit Med4): part of, IDA PMID:11572939; IDA PMID:28467824; IEA
- rox3 (mediator complex subunit Med19): part of, IDA PMID:11572939; IDA PMID:28467824; IEA; IBA
- srb10 (mediator complex cyclin-dependent protein kinase subunit Srb10): part of, IPI with med13 PMID:12738880; EXP PMID:22451489; IBA
- srb11 (cyclin CycC-like Srb mediator subunit Srb11): part of, IPI with med13 PMID:12738880; IBA
- srb4 (mediator complex subunit Med17): part of, IDA PMID:10625684; IDA PMID:28467824; IEA; IBA
- srb6 (mediator complex subunit Med22): part of, IDA PMID:10625684; IDA PMID:28467824; IEA; IBA
- srb7 (mediator complex subunit Med21): part of, IDA PMID:10625684; IDA PMID:28467824; IEA; IBA
- srb8 (mediator complex subunit Med12): part of, IPI with med13 PMID:12738880; IEA; IBA

Identifier: GO:0016592
Synonyms: L mediator complex; Srb-mediator complex
Parent terms: is a nuclear protein-containing complex
